Organism: Gallus gallus
Source: Gene Ontology annotations
Aspect: cellular component
Evidence codes: IBA biological aspect of ancestor; IEA electronic annotation; ISS sequence or structural similarity

Genes annotated directly (9):
- LUC7L (LUC7 like): part of, IEA; IBA
- SNRPN (small nuclear ribonucleoprotein polypeptide N): part of, ISS; IBA; IEA
- SNRPE (small nuclear ribonucleoprotein polypeptide E): part of, ISS; IBA
- LUC7L2 (LUC7 like 2, pre-mRNA splicing factor): part of, IEA
- SNRPC (small nuclear ribonucleoprotein polypeptide C): part of, IEA; ISS
- LUC7L3 (LUC7 like 3 pre-mRNA splicing factor): part of, IEA
- SNRPGP15 (small nuclear ribonucleoprotein polypeptide G pseudogene 15): part of, IBA; IEA
- SNRPD2 (small nuclear ribonucleoprotein D2 polypeptide): part of, IBA; IEA
- SNRPF (small nuclear ribonucleoprotein polypeptide F): part of, IBA; IEA

Genes annotated directly: part of, IBA (5):
A0A8V0YUS2, FAM179B, PRPF40A, SNRPB2, SNRPD3

Complexes and other annotated entities (1):
- long non-coding RNA NONGGAT006549.2: part of, IEA

GO term: U1 snRNP
A ribonucleoprotein complex that contains small nuclear RNA U1, a heptameric ring of Sm proteins, as well as several proteins that are unique to the U1 snRNP, most of which remain associated with the U1 snRNA both while the U1 snRNP is free or assembled into a series of spliceosomal complexes.
Identifier: GO:0005685
Synonyms: snRNP U1
Parent terms: is a spliceosomal snRNP complex
